ABHD17A (Homo sapiens): relations recorded in curated interaction databases

ABHD17A interacts with ABHD17C (BioGRID) [PMID 33961781]; ACVR2A (BioGRID) [PMID 33961781]; APLNR (IntAct/BioGRID) [PMID 28514442]; BIRC2 (IntAct/BioGRID) [PMID 21516116]; C5AR2 (IntAct/BioGRID) [PMID 28514442, 33961781]; CCT2 (BioGRID) [PMID 33961781]; CCT3 (BioGRID) [PMID 33961781]; CCT6A (BioGRID) [PMID 33961781]; CCZ1 (BioGRID) [PMID 33961781]; CCZ1B (BioGRID) [PMID 33961781]; CHMP4A (BioGRID) [PMID 33961781]; DDX19B (BioGRID) [PMID 33961781]; DLG4 (IntAct/BioGRID) [PMID 21653829]; DYNLT2B (IntAct/BioGRID) [PMID 26186194, 28514442, 33961781]; EHMT2 (IntAct/BioGRID) [PMID 21516116]; GOLGA2 (IntAct/BioGRID) [PMID 21516116]; GPC4 (IntAct/BioGRID) [PMID 21516116]; GPR12 (BioGRID) [PMID 33961781]; HPGDS (IntAct/BioGRID) [PMID 25416956, 31515488]; HSPA8 (BioGRID) [PMID 33961781]; KRTAP5-9 (IntAct/BioGRID) [PMID 21516116]; LPAR6 (IntAct/BioGRID) [PMID 28514442]; MDFI (IntAct/BioGRID) [PMID 21516116]; PLEKHG4 (BioGRID) [PMID 33961781]; PLEKHH3 (BioGRID) [PMID 33961781].
ABHD17A interacts with PLSCR4 (BioGRID) [PMID 21516116]; PNMA1 (IntAct/BioGRID) [PMID 21516116]; RGS20 (IntAct/BioGRID) [PMID 21516116]; RIGI (BioGRID) [PMID 32513696]; SPAG9 (BioGRID) [PMID 33961781]; SRC (BioGRID) [PMID 33961781]; TCP1 (BioGRID) [PMID 33961781]; TNIP1 (IntAct/BioGRID) [PMID 21516116]; TRAF1 (IntAct/BioGRID) [PMID 21516116]; TRIM27 (IntAct/BioGRID) [PMID 21516116]; TUBA1A (BioGRID) [PMID 33961781]; VPS28 (IntAct/BioGRID) [PMID 26186194, 28514442, 33961781].